# primary ovarian insufficiency 10

Organism: Rattus norvegicus
Source: Rat Genome Database disease ontology annotations
Evidence codes: ISO sequence orthology

A primary ovarian insufficiency that is characterized by primary amenorrhea, hypergonadotropic ovarian insufficiency, and genomic instability in somatic cells and that has material basis in homozygous mutation in the MCM8 gene on chromosome 20p.

Genes annotated directly (1):
- Mcm8 (minichromosome maintenance 8 homologous recombination repair factor): ISO from OMIM; ISO from ClinVar PMID:25741868

Identifier: DOID:0080867
Synonyms: MCM8-RELATED CONDITION; POF10; premature ovarian failure 10
Parent terms: is a autosomal recessive disease; is a primary ovarian insufficiency
